# gdi2

Organism: Homo sapiens
Source: Harmonizome dataset GeneRIF Biological Term Annotations
Set type: biological term
Association: gene-biological term associations from literature-supported statements describing functions of genes
Measurement: association by literature curation

GDP dissociation inhibitor 2. GDP dissociation inhibitors are proteins that regulate the GDP-GTP exchange reaction of members of the rab family, small GTP-binding proteins of the ras superfamily, that are involved in vesicular trafficking of molecules between cellular organelles. GDIs slow the rate of dissociation of GDP from rab proteins and release GDP from membrane-bound rabs. GDI2 is ubiquitously expressed. The GDI2 gene contains many repetitive elements indicating that it may be prone to inversion/deletion rearrangements. Alternative splicing results in multiple transcript variants encoding distinct isoforms. [provided by RefSeq, Jul 2008] (NCBI Entrez Gene Database, 2665)

Genes (2):
- GDI2 (GDP dissociation inhibitor 2)
- CCNI (cyclin I)
